GO term: purine ribonucleotide binding
Species: Canis lupus familiaris
Database: Gene Ontology annotations
Description: Binding to a purine ribonucleotide, any compound consisting of a purine ribonucleoside that is esterified with (ortho)phosphate or an oligophosphate at any hydroxyl group on the ribose moiety.
Identifier: GO:0032555
Parent terms: is a purine nucleotide binding; is a ribonucleotide binding
Child terms with annotated genes: adenyl ribonucleotide binding (1248); guanyl ribonucleotide binding (374)
Aspect: molecular function
Further genes annotated only to more specific terms: 1610
Evidence codes: ISS sequence or structural similarity

Genes annotated directly (1):
- UCP1 (uncoupling protein 1): enables, ISS
